Organism: Rattus norvegicus
Source: Gene Ontology annotations
Aspect: biological process
Evidence codes: IEA electronic annotation; IMP mutant phenotype; ISO sequence orthology; ISS sequence or structural similarity

Genes annotated directly (9):
- Nrxn1 (neurexin 1): acts upstream of or within, ISO | involved in, ISS
- Anapc2 (anaphase promoting complex subunit 2): involved in, IEA; ISO
- Neurod2 (neuronal differentiation 2): involved in, ISS; ISO
- Camk2b (calcium/calmodulin-dependent protein kinase II beta): involved in, IMP PMID:12873385
- Hnrnpk (heterogeneous nuclear ribonucleoprotein K): involved in, IMP PMID:22102872
- Neurl1 (neuralized E3 ubiquitin protein ligase 1): involved in, IEA; ISO
- Dab2ip (DAB2 interacting protein): involved in, ISS; ISO
- Cdc20 (cell division cycle 20): involved in, ISS; IEA; ISO
- Reln (reelin): involved in, ISO

GO term: positive regulation of synapse maturation
Any process that increases the extent of synapse maturation, the process that organizes a synapse so that it attains its fully functional state.
Identifier: GO:0090129
Parent terms: is a positive regulation of developmental process; is a positive regulation of cellular component organization; is a regulation of synapse maturation
Regulates: positively regulates synapse maturation
